# T cell, Iliac crest, Acute Myeloid Leukemia

Organism: Homo sapiens
Source: CellMarker 2.0
Tissue: Iliac crest
Condition: Acute Myeloid Leukemia

Marker genes (2):
- CD3: experiment (PMID 30827681)
- CD69 (CD69 molecule): experiment (PMID 30827681)

Cell Ontology: CL:0000084
Papers: Single-Cell RNA-Seq Reveals AML Hierarchies Relevant to Disease Progression and Immunity. Cell 2019 (PMID 30827681)
